Disease: hemolytic disease of the fetus
Species: Mus musculus
Database: Alliance of Genome Resources disease annotations
Description: A microcytic anemia that is characterized by Rho(D) incompatibility, which may develop when a woman with Rh-negative blood is impregnated by an individual with Rh-positive blood and conceives a fetus with Rh-positive blood, sometimes resulting in hemolysis.
Identifier: DOID:1098
Synonyms: alloimmune HDFN; EF - erythroblastosis foetalis; Erythroblastosis Fetali; Erythroblastosis Fetalis; fetal erythroblastosis; haemolytic disease due to rhesus isoimmunisation
Parent terms: is a microcytic anemia; is a immune system disease; is a Fetal Diseases; is a Infant, Newborn, Diseases
Child terms with annotated genes: Hydrops Fetalis (4)
Evidence codes: IEA electronic annotation

Associated genes (2):
- Fcgr2b (Fc receptor, IgG, low affinity IIb): implicated via orthology, IEA based on FCGR2A (Hsa)
- Fcgr3 (Fc receptor, IgG, low affinity III): implicated via orthology, IEA based on FCGR2A (Hsa)

Further genes annotated to more specific terms (4):
Piezo1, Lbr, Ephb4, Mdfic
